Organism: Mus musculus
Source: Gene Ontology annotations
Aspect: molecular function
Evidence codes: IBA biological aspect of ancestor; IDA direct assay; IEA electronic annotation; IMP mutant phenotype; ISA sequence alignment; ISO sequence orthology; ISS sequence or structural similarity; TAS traceable author statement

Genes annotated directly (22):
- Atg4a: enables, IEA; ISO; ISS
- Atg4b: enables, TAS PMID:14530254; IDA PMID:29458288; IEA; ISO
- Atg4c: enables, IEA; ISS; ISO
- Atg4d: enables, IEA; ISS; ISO
- Blmh (bleomycin hydrolase): enables, IBA
- Capn15 (calpain 15): enables, ISS; ISO
- Capn3 (calpain 3): enables, ISS; IEA; ISO
- Casp3 (caspase 3): enables, IDA (occurs in embryo) PMID:17544522; IEA; ISO
- Cstl1 (cystatin-like 1): enables, IDA (part of signaling receptor ligand precursor processing; has input Penk; directly positively regulates receptor ligand activity) PMID:12869695; IBA
- Ctsb (cathepsin B): enables, IDA PMID:28728022; IEA; ISO
- Ctsc (cathepsin C): enables, IDA PMID:28251676; IEA; ISO
- Ctsf (cathepsin F): enables, IEA; ISO; ISS PMID:10876093
- Ctsh (cathepsin H): enables, IEA; ISS; ISO
- Ctsj (cathepsin J): enables, IEA; ISO; ISO PMID:10526153
- Ctsk (cathepsin K): enables, IEA; ISO; ISO PMID:19834056
- Ctsm (cathepsin M): enables, IEA; ISO; ISS PMID:10760593
- Ctsr (cathepsin R): enables, IEA; ISA PMID:11004518
- Espl1 (extra spindle pole bodies 1, separase): enables, IDA PMID:23975099
- Otud7b (OTU domain containing 7B): enables, IMP PMID:23334419
- Otulin (OTU deubiquitinase with linear linkage specificity): enables, IMP PMID:23708998; IEA; ISO
- Senp8: enables, IEA; ISO PMID:12730221
- Usp21: enables, IDA PMID:18172164; ISS; ISO

Genes annotated directly: enables, IEA; ISO (11):
Casp7 Ctsz Senp3 Ufsp1 BC051665 Cts8 Casp9 Cts3 Ctsl Casp12 Ctss

Genes annotated directly: enables, IEA (28):
4930486L24Rik, Casp1, Casp14, Casp2, Casp4, Casp6, Casp8, Cflar, Cts6, Cts7, Ctsll3, Ctso, Ctsq, Ctsw, Semp2l1, Semp2l2a, Semp2l2b, Senp1, Senp2, Senp5, Senp6, Senp7, Tinag, Tinagl1, Usp31,
Usp43, Usp48, Zup1

Further genes annotated to more specific terms (114):
Usp27x, Usp42, Zc3h12a, Capn10, Usp7, Otub1, Usp51, Usp54, Brcc3, Usp36, Usp20, Usp9x, Capn13, Uchl1, Uchl3, Usp18, Usp53, Pigk, Bap1, Usp13, Usp1, Ufsp2, Usp50, Capn7, Uspl1,
Capn5, Usp17le, Otud3, Uchl4, Adgb, Capn9, Desi2, Usp35, Usp45, Mindy3, Otud1, Trhde, Tank, Usp49, Usp17la, Usp5, Mindy1, Usp9y, Scrn3, Mindy4, Usp40, Gpaa1, Eif3f, Usp34, Cyld,
Tnfaip3, Yod1, Usp4, Usp19, Usp33, Usp10, Usp30, Pgpep1, Usp22, Usp11, Usp44, Usp28, Psmd14, Brcc3dc, Usp26, Capns1, Sfrp1, Otud4, Otud6a, Capn11, Pigu, Scrn2, Mindy2, Usp2, Usp29,
Usp38, Usp25, Usp17lc, Usp12, Zranb1, Usp16, Capns2, Capn8, Hint1, Atxn3, Scrn1, Usp37, Vcpip1, Lgmn, Usp39, Usp47, Usp24, Usp17lb, Josd2, Otud5, Actmap, Capn12, Usp14, Usp17ld, Josd1,
Otub2, Desi1, Usp8, Otud7a, Ggh, Usp46, Uchl5, Capn1, Usp32, Capn2, Usp15, Usp3, Otud6b, Malt1

GO term: cysteine-type peptidase activity
Catalysis of the hydrolysis of peptide bonds in a polypeptide chain by a mechanism in which the sulfhydryl group of a cysteine residue at the active center acts as a nucleophile.
Identifier: GO:0008234
Parent terms: is a peptidase activity
Child terms with annotated genes: cysteine-type endopeptidase activity (84); cysteine-type deubiquitinase activity (92); pyroglutamyl-peptidase activity (2); deSUMOylase activity (10); ISG15-specific peptidase activity (1); gamma-glutamyl-peptidase activity (1); cysteine-type exopeptidase activity (10); deUFMylase activity (2); cysteine-type deNEDDylase activity (2)
